stomatal lineage progression
Arabidopsis thaliana, Gene Ontology annotations

The process in which an unspecialized epidermal cell progresses through a series of divisions that culminate in the production of a stomatal complex.

Identifier: GO:0010440
Parent terms: is a cellular developmental process; part of stomatal complex development
Child terms with annotated genes: guard mother cell cytokinesis (7); meristemoid mother cell division (1); guard mother cell differentiation (13)
Aspect: biological process
Evidence codes: IBA biological aspect of ancestor; IEA electronic annotation; IGI genetic interaction; IMP mutant phenotype

Genes annotated directly (13):
- ICE1 (basic helix-loop-helix (bHLH) DNA-binding superfamily protein): acts upstream of or within, IMP PMID:18641265
- IBM1 (Transcription factor jumonji (jmjC) domain-containing protein): involved in, IMP PMID:27697902
- CYCD4;2 (cyclin d4;2): acts upstream of or within, IMP PMID:17449809 | involved in, IEA
- CYCD4;1 (CYCLIN D4;1): acts upstream of or within, IMP PMID:17449809 | involved in, IEA
- TCX2 (TESMIN/TSO1-like CXC 2): acts upstream of or within, IGI with SOL1 PMID:30665887 | involved in, IBA
- AGL16 (AGAMOUS-like 16): acts upstream of or within, IMP PMID:17704216
- EDM2 (ENHANCED DOWNY MILDEW 2): involved in, IMP PMID:27697902; IBA
- ATBRXL2 (DZC (Disease resistance/zinc finger/chromosome condensation-like region) domain containing protein): involved in, IMP PMID:33739283
- SOL1: acts upstream of or within, IGI with TCX2 PMID:30665887 | involved in, IBA
- CYCD6;1 (Cyclin D6;1): involved in, IEA
- AT3G04850 (Tesmin/TSO1-like CXC domain-containing protein): involved in, IBA
- PP2C5 (phosphatase 2C5): acts upstream of or within, IMP PMID:21203456
- TSO1 (Tesmin/TSO1-like CXC domain-containing protein): involved in, IBA

Further genes annotated to more specific terms (15):
CYCD3;2 CDKB1;1 CDC2 FLP AT2G38070 MYB22 CDKB1;2 CYCD3;3 SCD1 CYCA2;3 FMA MYB100 MYB88 CYCD3;1 SCRM2
